Disease: Thyroid Cancer, Papillary
Species: Homo sapiens
Database: Comparative Toxicogenomics Database
Identifier: MESH:D000077273

Marker or mechanism genes (62):
- BEGAIN (brain enriched guanylate kinase associated): PMID 28030816
- BRAF (B-Raf proto-oncogene, serine/threonine kinase): PMID 27222248, 28030816
- CCDC6 (coiled-coil domain containing 6): PMID 28030816
- DIO3 (iodothyronine deiodinase 3): PMID 28030816
- DIO3OS (DIO3 opposite strand upstream RNA): PMID 28030816
- DYNC1H1 (dynein cytoplasmic 1 heavy chain 1): PMID 28030816
- MIR1193 (microRNA 1193): PMID 28030816
- MIR1197 (microRNA 1197): PMID 28030816
- MIR1247 (microRNA 1247): PMID 28030816
- MIR127 (microRNA 127): PMID 28030816
- MIR134 (microRNA 134): PMID 28030816
- MIR136 (microRNA 136): PMID 28030816
- MIR154 (microRNA 154): PMID 28030816
- MIR299 (microRNA 299): PMID 28030816
- MIR300 (microRNA 300): PMID 28030816
- MIR323A (microRNA 323a): PMID 28030816
- MIR323B (microRNA 323b): PMID 28030816
- MIR329-1 (microRNA 329-1): PMID 28030816
- MIR337 (microRNA 337): PMID 28030816
- MIR369 (microRNA 369): PMID 28030816
- MIR370 (microRNA 370): PMID 28030816
- MIR376A: PMID 28030816
- MIR376A1 (microRNA 376a-1): PMID 28030816
- MIR376A2 (microRNA 376a-2): PMID 28030816
- MIR376B (microRNA 376b): PMID 28030816
- MIR376C (microRNA 376c): PMID 28030816
- MIR377 (microRNA 377): PMID 28030816
- MIR379 (microRNA 379): PMID 28030816
- MIR380 (microRNA 380): PMID 28030816
- MIR381 (microRNA 381): PMID 28030816
- MIR382 (microRNA 382): PMID 28030816
- MIR409 (microRNA 409): PMID 28030816
- MIR410 (microRNA 410): PMID 28030816
- MIR411 (microRNA 411): PMID 28030816
- MIR412 (microRNA 412): PMID 28030816
- MIR431 (microRNA 431): PMID 28030816
- MIR432 (microRNA 432): PMID 28030816
- MIR433 (microRNA 433): PMID 28030816
- MIR485 (microRNA 485): PMID 28030816
- MIR487A (microRNA 487a): PMID 28030816
- MIR487B (microRNA 487b): PMID 28030816
- MIR493 (microRNA 493): PMID 28030816
- MIR494 (microRNA 494): PMID 28030816
- MIR495 (microRNA 495): PMID 28030816
- MIR496 (microRNA 496): PMID 28030816
- MIR539 (microRNA 539): PMID 28030816
- MIR543 (microRNA 543): PMID 28030816
- MIR654 (microRNA 654): PMID 28030816
- MIR655 (microRNA 655): PMID 28030816
- MIR656 (microRNA 656): PMID 28030816
- MIR758 (microRNA 758): PMID 28030816
- MIR770 (microRNA 770): PMID 28030816
- MIR889 (microRNA 889): PMID 28030816
- NKX2-1 (NK2 homeobox 1): OMIM 188550
- PPP2R5C (protein phosphatase 2 regulatory subunit B'gamma): PMID 28030816
- RET (ret proto-oncogene): PMID 28030816
- SNAI1 (snail family transcriptional repressor 1): PMID 28030816
- SNAI2 (snail family transcriptional repressor 2): PMID 28030816
- WARS1 (tryptophanyl-tRNA synthetase 1): PMID 28030816
- WDR20 (WD repeat domain 20): PMID 28030816
- ZEB1 (zinc finger E-box binding homeobox 1): PMID 28030816
- ZEB2 (zinc finger E-box binding homeobox 2): PMID 28030816
